Gene list: astrocyte development (GO:0014002)
Species: Danio rerio
Database: FishEnrichr library GO Biological Process GeneRIF Predicted zscore
Set type: genes predicted for the term from their co-expression with genes already linked to it

Genes (62):
- tfa (transferrin-a)
- angptl3 (angiopoietin like 3)
- slco1d1 (solute carrier organic anion transporter family, member 1D1)
- igf1 (insulin like growth factor 1)
- hnf1ba (HNF1 homeobox Ba)
- sdc2 (syndecan 2)
- tspan36 (tetraspanin 36)
- shbg (sex hormone-binding globulin)
- met (MET proto-oncogene, receptor tyrosine kinase)
- agt (angiotensinogen)
- mttp (microsomal triglyceride transfer protein)
- pgrmc1 (progesterone receptor membrane component 1)
- ctsba (cathepsin Ba)
- gata6 (GATA binding protein 6)
- dio2 (iodothyronine deiodinase 2)
- plxnb2a.1 (plexin b2a, tandem duplicate 1)
- leg1.1 (liver-enriched gene 1, tandem duplicate 1)
- cldn15lb (claudin 15-like b)
- gspt1l (G1 to S phase transition 1, like)
- csad (cysteine sulfinic acid decarboxylase)
- igfbp1a (insulin like growth factor binding protein 1a)
- hsd17b4 (hydroxysteroid 17-beta dehydrogenase 4)
- osbpl2b (oxysterol binding protein-like 2b)
- cxcl8a (C-X-C motif chemokine ligand 8a)
- eepd1 (endonuclease/exonuclease/phosphatase family domain containing 1)
- hamp (hepcidin antimicrobial peptide)
- pllp (plasmolipin)
- slc7a7 (solute carrier family 7 member 7)
- slc31a1 (solute carrier family 31 member 1)
- mthfd1b (methylenetetrahydrofolate dehydrogenase (NADP+ dependent) 1b)
- tor1 (torsin family 1)
- ihha (Indian hedgehog signaling molecule a)
- gne (glucosamine (UDP-N-acetyl)-2-epimerase/N-acetylmannosamine kinase)
- optn (optineurin)
- il1b (interleukin 1, beta)
- ifi30a (IFI30 lysosomal thiol reductase a)
- fgf19 (fibroblast growth factor 19)
- gna13b (G protein subunit alpha 13b)
- apoa4b.1 (apolipoprotein A4 b, tandem duplicate 1)
- igfbp2a (insulin like growth factor binding protein 2a)
- cxadr (CXADR cell adhesion molecule)
- dio1 (iodothyronine deiodinase 1)
- gadd45aa (growth arrest and DNA damage inducible alpha a)
- apoba (apolipoprotein Ba)
- mmp13a.1 (matrix metallopeptidase 13a, tandem duplicate 1)
- tnfb (tumor necrosis factor b (TNF superfamily, member 2))
- cnpy1 (canopy FGF signaling regulator 1)
- tm4sf5 (transmembrane 4 L six family member 5)
- rap1b (RAP1B, member of RAS oncogene family)
- leg1.2 (liver-enriched gene 1, tandem duplicate 2)
- cyp27b1 (cytochrome P450 family 27 subfamily B member 1)
- cat (catalase)
- esr2b (estrogen receptor 2b)
- cxcl11.1 (C-X-C motif chemokine ligand 11, tandem duplicate 1)
- elovl2 (ELOVL fatty acid elongase 2)
- tfr2 (transferrin receptor 2)
- aldh1l1 (aldehyde dehydrogenase 1 family, member L1)
- foxa2 (forkhead box A2)
- gpx4a (glutathione peroxidase 4a)
- foxa3 (forkhead box A3)
- pmaip1 (phorbol-12-myristate-13-acetate-induced protein 1)
- f10 (coagulation factor X)
